# PMC2733244__F2

Organism: Homo sapiens
Source: Harmonizome dataset PFOCR Pathway Figure Associations 2024
Set type: pathway
Association: protein-pathway associations extracted from figures in published literature
Measurement: association by literature curation

Bridging the gap between high-throughput genetic and transcriptional data reveals cellular pathways responding to alpha-synuclein toxicity (Pathway Figure Optical Character Recognition, )

Genes (9):
- CLN3 (CLN3 lysosomal/endosomal transmembrane protein, battenin)
- FAR1 (fatty acyl-CoA reductase 1)
- RAD17 (RAD17 checkpoint clamp loader component)
- RFC2 (replication factor C subunit 2)
- RFC3 (replication factor C subunit 3)
- RFC4 (replication factor C subunit 4)
- RFC5 (replication factor C subunit 5)
- RFX1 (regulatory factor X1)
- XBP1 (X-box binding protein 1)

Study: PMC2733244
Link: https://pfocr.wikipathways.org/figures/PMC2733244__F2.html
